Organism: Homo sapiens
Source: DisGeNET, all sources
Class: Disease or Syndrome

Score 0.3 or more (7):
TOR1A, THAP1, GLRA1, GNAL, ALDH5A1, PRKRA, KMT2B

Score 0.1 to 0.3 (1):
CACNA1A

Score below 0.1, mostly text-mined (7):
- GCH1 (GTP cyclohydrolase 1)
- SGCE (sarcoglycan epsilon)
- DBH (dopamine beta-hydroxylase)
- LRP2 (LDL receptor related protein 2)
- PTS (6-pyruvoyltetrahydropterin synthase)
- TUBB4A (tubulin beta 4A class IVa)
- MCF2L (MCF.2 cell line derived transforming sequence like)

Disease: Familial Dystonia
UMLS: C0752207
